olfactory nerve formation
Danio rerio, ZFIN single-gene phenotypes, by affected structure or process

The process that gives rise to the olfactory nerve. This process pertains to the initial formation of a structure from unspecified parts. The olfactory nerve is a collection of sensory nerve rootlets that extend down from the olfactory bulb to the olfactory mucosa of the upper parts of the nasal cavity. This nerve conducts odor information to the brainstem.

Identifier: GO:0021628
Parent terms: is a cranial nerve formation; part of olfactory nerve morphogenesis
Aspect: biological process

Genes whose perturbation gives this phenotype (5):
- dlx5a (distal-less homeobox 5a): (process quality) rw037Tg + MO1-dlx5a + MO3-dlx5a ZDB-PUB-140318-14
- fgfr1a (fibroblast growth factor receptor 1a): (process quality) rw037Tg + MO1-fgfr1a ZDB-PUB-140318-14
- lrrn1 (leucine rich repeat neuronal 1): (process quality) rw034Tg; rw037Tg + MO1-lrrn1 ZDB-PUB-140318-14
- si:ch211-170a17.1 (si:ch211-170a17.1): (process quality) rw034Tg; rw037Tg + MO1-lingo2a ZDB-PUB-140318-14
- st8sia6 (ST8 alpha-N-acetyl-neuraminide alpha-2,8-sialyltransferase 6): (process quality) rw034Tg; rw037Tg + MO1-st8sia6 ZDB-PUB-140318-14
